VWA3A (Homo sapiens): relations recorded in curated interaction databases

VWA3A interacts with H1-4 (IntAct/BioGRID) [PMID 30021884]; PRKN (BioGRID) [PMID 35256949].